Disease: congenital stationary night blindness 1D
Species: Homo sapiens
Database: Alliance of Genome Resources disease annotations
Description: A congenital stationary night blindness characterized by a Riggs type of electroretinogram (proportionally reduced a- and b-waves) that has material basis in homozygous or compound heterozygous mutation in the SLC24A1 gene on chromosome 15q22.
Identifier: DOID:0110868
Synonyms: congenital stationary night blindness 1D autosomal recessive; congenital stationary night blindness, type 1D; CSNB1D; SLC24A1-RELATED DISORDERS
Parent terms: is a congenital stationary night blindness; is a autosomal recessive disease
Evidence codes: IAGP association of genotype and phenotype; IEA electronic annotation

Associated genes (1):
- SLC24A1 (solute carrier family 24 member 1): implicated, IAGP | implicated via orthology, IEA based on Slc24a1 (Mmu)
